Therapeutic Target Database, clinical trial target

Drugs by highest clinical status
Phase 2: GS-4977 (inhibitor); GS-4997 (inhibitor)
Investigative: MSC2032964A (inhibitor); PMID23147077C10 (inhibitor)

Function: Plays an important role in the cascades of cellular responses evoked by changes in the environment. Mediates signaling for determination of cell fate such as differentiation and survival. Plays a crucial role in the apoptosis signal transduction pathway through mitochondria-dependent caspase activation. MAP3K5/ASK1 is required for the innate immune response, which is essential for host defense against a wide range of pathogens. Mediates signal transduction of various stressors like oxidative stress as well as by receptor-mediated inflammatory signals, such as the tumor necrosis factor (TNF) or lipopolysaccharide (LPS). Once activated, acts as an upstream activator of the MKK/JNK signal transduction cascade and the p38 MAPK signal transduction cascade through the phosphorylation and activation of several MAP kinase kinases like MAP2K4/SEK1, MAP2K3/MKK3, MAP2K6/MKK6 and MAP2K7/MKK7. These MAP2Ks in turn activate p38 MAPKs and c-jun N-terminal kinases (JNKs). Both p38 MAPK and JNKs control the transcription factors activator protein-1 (AP-1). Serine/threonine kinase which acts as an essential component of the MAP kinase signal transduction pathway.
EC number: EC 2.7.11.25
Class: Kinase
Synonyms: Mitogen-activated protein kinase kinase kinase 5; MEKK5; MEKK 5; MEK kinase 5; MAPKKK5; MAPK/ERK kinase kinase 5; ASK1; ASK-1
Gene: MAP3K5
Target: Apoptosis signal-regulating kinase 1 (MAP3K5)
